# siroheme biosynthetic process

Organism: Pseudomonas aeruginosa PAO1
Source: Gene Ontology annotations
Aspect: biological process
Evidence codes: IBA biological aspect of ancestor; IEA electronic annotation

The chemical reactions and pathways resulting in the formation of siroheme, a tetrahydroporphyrin with adjacent, reduced pyrrole rings.

Genes annotated directly (3):
- cobA (uroporphyrin-III C-methyltransferase): involved in, IEA; IBA
- cysG (siroheme synthase): involved in, IEA; IBA
- PA0510 (uroporphyrin-III C-methyltransferase): involved in, IEA; IBA

Identifier: GO:0019354
Synonyms: sirohaem biosynthesis; sirohaem biosynthetic process; siroheme anabolism; siroheme biosynthesis; siroheme formation; siroheme synthesis
Parent terms: is a heme biosynthetic process
